Organism: Homo sapiens
Source: Gene Ontology annotations
Aspect: molecular function
Evidence codes: EXP inferred from experiment; IBA biological aspect of ancestor; IDA direct assay; IEA electronic annotation; IMP mutant phenotype; ISS sequence or structural similarity; NAS non-traceable author statement; TAS traceable author statement

Genes annotated directly (15):
- BLMH (bleomycin hydrolase): enables, TAS PMID:9546396
- NAALADL1 (N-acetylated alpha-linked acidic dipeptidase like 1): enables, IBA
- CPM: enables, TAS PMID:7797563; IEA
- LAP3 (leucine aminopeptidase 3): enables, ISS; IEA
- CTSA (cathepsin A): enables, IDA PMID:1756715; TAS PMID:2244901
- FOLH1 (folate hydrolase 1): enables, IBA; IEA
- ACE2 (angiotensin converting enzyme 2): enables, IDA PMID:10924499; IDA PMID:10969042; IDA (has input AGT; has input AGT) PMID:15283675; IDA PMID:15380922; 2 more
- CPA2: enables, IDA PMID:2920728
- NAALAD2 (N-acetylated alpha-linked acidic dipeptidase 2): enables, NAS PMID:10085079; IBA; IEA
- CTSZ (cathepsin Z): enables, IMP (has input ENO1; has input ENO2) PMID:19433310
- CPE: enables, TAS PMID:9019408; IEA
- CPB1: enables, IDA PMID:1370825; TAS PMID:1370825
- CNDP2 (carnosine dipeptidase 2): enables, EXP PMID:19346245; IEA
- Q3C1V9: enables, IBA
- CPZ: enables, IDA PMID:33217972

Genes annotated directly: enables, IEA (7):
- CPA3
- CPA6
- CPB2
- CPD
- CPN1
- CPXM1
- PRCP (prolylcarboxypeptidase)

Shown not to apply (2):
- ACE2 : enables, IDA PMID:33077916
- CNDP1 (carnosine dipeptidase 1): enables, IDA PMID:12473676

Further genes annotated to more specific terms (23):
CPA4, MME, MINDY2, PEPD, PREP, VASH2, AGBL3, MATCAP1, AGBL4, AGTPBP1, CPA1, AGBL2, MINDY1, VASH1, ACE, CPA5, CPO, FOLH1B, CPVL, CPXM2, AGBL5, SCPEP1, AGBL1

GO term: carboxypeptidase activity
Catalysis of the hydrolysis of a single C-terminal amino acid residue from a polypeptide chain.
Identifier: GO:0004180
Parent terms: is a exopeptidase activity
Child terms with annotated genes: metallocarboxypeptidase activity (34); serine-type carboxypeptidase activity (5); cysteine-type carboxypeptidase activity (3)
